# nucleoside phosphotransferase activity (GO:0050146)

Organism: Homo sapiens
Source: miEAA, GO Annotations indirect mature

microRNAs (59):
hsa-miR-3922-3p, hsa-miR-6506-5p, hsa-miR-619-5p, hsa-miR-5089-5p, hsa-miR-3663-5p, hsa-miR-23b-5p, hsa-miR-375-3p, hsa-miR-651-3p, hsa-miR-4537, hsa-miR-1976, hsa-miR-550b-2-5p, hsa-miR-5571-5p, hsa-miR-4279, hsa-miR-4477b, hsa-miR-1914-5p, hsa-miR-6869-5p, hsa-miR-3116, hsa-miR-6752-3p, hsa-miR-6727-3p, hsa-miR-6811-3p, hsa-miR-125a-3p, hsa-miR-6729-3p, hsa-miR-660-3p, hsa-miR-23a-5p, hsa-miR-4454,
hsa-miR-7856-5p, hsa-miR-6791-3p, hsa-miR-193b-3p, hsa-miR-6514-3p, hsa-miR-34a-5p, hsa-miR-498-5p, hsa-miR-7151-3p, hsa-miR-550a-3-5p, hsa-miR-4324, hsa-miR-6843-3p, hsa-miR-4438, hsa-miR-3176, hsa-miR-6889-3p, hsa-miR-6829-3p, hsa-miR-1271-3p, hsa-miR-764, hsa-miR-6894-3p, hsa-miR-21-5p, hsa-miR-4421, hsa-miR-6747-3p, hsa-miR-6131, hsa-miR-5699-3p, hsa-miR-3934-5p, hsa-miR-4485-5p, hsa-miR-3148,
hsa-miR-6746-3p, hsa-miR-544b, hsa-miR-661, hsa-miR-4722-3p, hsa-miR-6848-3p, hsa-miR-550a-5p, hsa-miR-1200, hsa-miR-214-5p, hsa-miR-6504-3p
